# GTP biosynthetic process

Organism: Drosophila melanogaster
Source: Gene Ontology annotations
Aspect: biological process
Evidence codes: IBA biological aspect of ancestor; IEA electronic annotation; TAS traceable author statement

The chemical reactions and pathways resulting in the formation of GTP, guanosine triphosphate.

Genes annotated directly (4):
- nmdyn-D7 (nmdyn-D7): involved in, IEA
- ras (raspberry): involved in, IBA
- nmdyn-D6 (nmdyn-D6): involved in, IEA
- awd (abnormal wing discs): involved in, TAS PMID:7669763; IEA

Identifier: GO:0006183
Synonyms: GTP anabolism; GTP biosynthesis; GTP formation; GTP synthesis
Parent terms: is a nucleoside triphosphate biosynthetic process; is a purine ribonucleotide biosynthetic process; is a purine ribonucleoside triphosphate biosynthetic process; is a GTP metabolic process
